Cell type: Cardiomyocyte, Heart muscle
Species: Mus musculus
Database: CellMarker 2.0
Cell Ontology: CL:0000746
Papers: Rational Reprogramming of Cellular States by Combinatorial Perturbation. Cell reports 2019 (PMID 31216470) | Cell-Type-Specific Gene Regulatory Networks Underlying Murine Neonatal Heart Regeneration at Single-Cell Resolution. Cell reports 2020 (PMID 33296652) | Single-cell dual-omics reveals the transcriptomic and epigenomic diversity of cardiac non-myocytes. Cardiovascular research 2021 (PMID 33839759) | Quality control in scRNA-Seq can discriminate pacemaker cells: the mtRNA bias. Cellular and molecular life sciences : CMLS 2021 (PMID 34427691) | Pyroptosis inhibition improves the symptom of acute myocardial infarction. Cell death & disease 2021 (PMID 34531373)
Tissue: Heart muscle
Condition: normal

Marker genes (12):
- Atp2a2 (ATPase, Ca++ transporting, cardiac muscle, slow twitch 2): experiment (PMID 34531373)
- Cs (citrate synthase): experiment (PMID 34531373)
- Hcn1 (hyperpolarization activated cyclic nucleotide gated potassium channel 1): experiment (PMID 34427691)
- Hcn4 (hyperpolarization-activated, cyclic nucleotide-gated K+ 4): experiment (PMID 34427691)
- Myh6 (myosin, heavy polypeptide 6, cardiac muscle, alpha): experiment (PMID 33296652)
- Myh7 (myosin, heavy polypeptide 7, cardiac muscle, beta): experiment (PMID 33296652)
- Pdk2 (pyruvate dehydrogenase kinase, isoenzyme 2): experiment (PMID 34531373)
- Shox2 (SHOX homeobox 2): experiment (PMID 34427691)
- Slc2a4 (solute carrier family 2 (facilitated glucose transporter), member 4): experiment (PMID 34531373)
- Tbx5 (T-box 5): experiment (PMID 34427691)
- Tnnt2 (troponin T2, cardiac): experiment (PMID 31216470, 34531373)
- αActini: experiment (PMID 33839759)
